# abnormal pancreatic duct morphology

Organism: Mus musculus (genes given as human orthologs)
Source: Harmonizome dataset MPO Gene-Phenotype Associations
Set type: phenotype
Association: gene-phenotype associations from phenotyping studies of knockout mice
Measurement: association by various assays depending on phenotype

any structural anomaly of the excretory duct of the exocrine pancreas that collects fluid containing digestive enzymes and transports it to the duodenum (Mammalian Phenotype Ontology, MP_0009143)

Genes (10):
- IFT88 (intraflagellar transport 88)
- PKD1 (polycystin 1, transient receptor potential channel interacting)
- SOCS2 (suppressor of cytokine signaling 2)
- INVS (inversin)
- PKD2 (polycystin 2, transient receptor potential cation channel)
- CFTR (CF transmembrane conductance regulator)
- PKHD1 (PKHD1 ciliary IPT domain containing fibrocystin/polyductin)
- CYS1 (cystin 1)
- PDX1 (pancreatic and duodenal homeobox 1)
- BICC1 (BicC family RNA binding protein 1)

Link: http://www.informatics.jax.org/searches/Phat.cgi?id=MP:0009143
